# ZFX

Organism: Homo sapiens
Source: Harmonizome dataset JASPAR Predicted Transcription Factor Targets
Set type: transcription factor
Association: target gene-transcription factor associations predicted using known transcription factor binding site motifs
Measurement: association by computational motif search

zinc finger protein, X-linked. This gene on the X chromosome is structurally similar to a related gene on the Y chromosome. It encodes a member of the krueppel C2H2-type zinc-finger protein family. The full-length protein contains an acidic transcriptional activation domain (AD), a nuclear localization sequence (NLS) and a DNA binding domain (DBD) consisting of 13 C2H2-type zinc fingers. Studies in mouse embryonic and adult hematopoietic stem cells showed that this gene was required as a transcriptional regulator for self-renewal of both stem cell types, but it was dispensable for growth and differentiation of their progeny. Multiple alternatively spliced transcript variants encoding different isoforms have been identified, but the full-length nature of some variants has not been determined. [provided by RefSeq, May 2010] (NCBI Entrez Gene Database, 7543)

Genes (31):
APRT, ARHGEF4, ATP6V0A2, C14orf180, C2orf81, CABLES2, CCL28, CLDN14, COQ2, CRYBA4, DDX28, DIO3OS, DMWD, GADD45A, GNA11, INIP, MDK, OVCA2, PBX4, PDGFB, PLEKHO1, PPP1R18, PRSS35, RDH16, RPIA,
SELENOP, SPTLC1, STT3A, THY1, VAMP7, XCR1

Link: http://www.ncbi.nlm.nih.gov/gene/7543
